# future diencephalon neural crest

Organism: Mus musculus
Source: Alliance of Genome Resources curated wild-type expression
Aspect: anatomical structure

Genes expressed here (1):
- Crabp1 (cellular retinoic acid binding protein I): (TS14, RNA in situ) PMID:10662648

Identifier: EMAPA:16518
Parent terms: is a prosencephalon neural crest; part of future diencephalon
